Organism: Homo sapiens
Source: DisGeNET, curated associations
Class: Mental or Behavioral Dysfunction

Associated genes (6):
- C9 (complement C9): score 0.30; CTD; 1 papers
- CES1 (carboxylesterase 1): score 0.30; CTD; 1 papers
- PENK (proenkephalin): score 0.30; CTD; 1 papers
- TTC9 (tetratricopeptide repeat domain 9): score 0.30; CTD; 1 papers
- NAV3 (neuron navigator 3): score 0.30; CTD; 1 papers
- BMPER (BMP binding endothelial regulator): score 0.30; CTD; 1 papers

Disease: Narcotic Abuse
UMLS: C0524661
